RAB3IP
Homo sapiens, Harmonizome dataset Pathway Commons Protein-Protein Interactions

RAB3A interacting protein.  (NCBI Entrez Gene Database, 117177)

Link: http://www.ncbi.nlm.nih.gov/gene/117177
Set type: interacting protein
Association: protein-protein associations from low-throughput or high-throughput protein-protein interaction data
Measurement: association by data aggregation

Genes (27):
RAB8A, TRAPPC6B, TRAPPC2, TRAPPC9, RAB3D, SSX2, RAB11A, MVP, BBS1, STK38L, RAB11B, RAB3IL1, TRAPPC6A, HSPA1B, TRAPPC3, TMEM102, TRAPPC1, SUV39H2, UBC, RAB3A, TRAPPC10, TRAPPC5, BBS4, STK38, RAB8B,
TRAPPC4, TRAPPC2L
